Organism: Mus musculus
Source: Gene Ontology annotations
Aspect: biological process
Evidence codes: IBA biological aspect of ancestor; IEA electronic annotation; IMP mutant phenotype; ISO sequence orthology; ISS sequence or structural similarity

Genes annotated directly (7):
- Ccn3 (cellular communication network factor 3): involved in, ISS; IEA; ISO
- Arpc5 (actin related protein 2/3 complex, subunit 5): involved in, ISO
- Plat (plasminogen activator, tissue): acts upstream of or within, IMP (occurs in thoracic aorta; results in movement of smooth muscle cell) PMID:17382917 | involved in, IBA
- Plau (plasminogen activator, urokinase): acts upstream of or within, IMP (occurs in thoracic aorta; results in movement of smooth muscle cell) PMID:17382917
- Ddr1 (discoidin domain receptor family, member 1): involved in, IMP PMID:12065315; IEA; ISO
- Zfp950 (zinc finger protein 950): acts upstream of or within, IMP PMID:17143286
- Itgb3 (integrin beta 3): involved in, IEA; ISO

Further genes annotated to more specific terms (8):
- Ddit3 (DNA-damage inducible transcript 3)
- Enpp1 (ectonucleotide pyrophosphatase/phosphodiesterase 1)
- Grb10 (growth factor receptor bound protein 10)
- Kcnn4 (potassium intermediate/small conductance calcium-activated channel, subfamily N, member 4)
- Mir504 (microRNA 504)
- Parva (parvin, alpha)
- Pdgfrb (platelet derived growth factor receptor, beta polypeptide)
- Prnp (prion protein)

GO term: smooth muscle cell migration
The orderly movement of a smooth muscle cell from one site to another, often during the development of a multicellular organism.
Identifier: GO:0014909
Parent terms: is a muscle cell migration
Child terms with annotated genes: smooth muscle cell chemotaxis (2); vascular associated smooth muscle cell migration (6)
